regulation of macromolecule metabolic process (part 1 of 2)
Homo sapiens, Harmonizome dataset GO Biological Process Annotations 2015

Any process that modulates the frequency, rate or extent of the chemical reactions and pathways involving macromolecules, any molecule of high relative molecular mass, the structure of which essentially comprises the multiple repetition of units derived, actually or conceptually, from molecules of low relative molecular mass. (Gene Ontology, GO_0060255)

Link: http://amigo.geneontology.org/amigo/term/GO:0060255
Set type: biological process

Genes (5102):
A1CF, A2M, AAK1, AAMDC, AARS1, AATF, ABCA2, ABCA7, ABCG1, ABHD14B, ABI1, ABL1, ABLIM1, ABLIM2, ABLIM3, ABRA, ABRAXAS1, ABT1, ACAD8, ACADVL, ACD, ACE, ACER2, ACHE, ACO1,
ACOD1, ACSL1, ACTL6A, ACTL6B, ACTN1, ACTN2, ACTN4, ACTR5, ACTR8, ACVR1, ACVR1B, ACVR1C, ACVR2A, ACVR2B, ACVRL1, ADAM17, ADAM8, ADAM9, ADAR, ADARB1, ADCY1, ADCY2, ADCY3, ADCY4, ADCY5,
ADCY6, ADCY7, ADCY8, ADCY9, ADCYAP1, ADD1, ADIPOQ, ADIRF, ADK, ADM2, ADNP, ADNP2, ADORA1, ADORA2B, ADRA1B, ADRA2A, ADRA2B, ADRA2C, ADRB2, ADRM1, AEBP1, AEBP2, AFAP1L2, AFF1, AFF2,
AFF3, AFF4, AGAP2, AGER, AGO1, AGO2, AGO3, AGO4, AGRN, AGT, AGTR1, AGTR2, AHCTF1, AHCYL1, AHI1, AHNAK, AHR, AHRR, AHSG, AHSP, AICDA, AIDA, AIF1, AIFM1, AIM2,
AIMP2, AIP, AIRE, AJUBA, AKAP13, AKAP17A, AKAP9, AKIRIN2, AKNA, AKT1, AKT1S1, AKT2, AKTIP, ALDH1A2, ALK, ALKBH1, ALKBH2, ALKBH3, ALKBH4, ALOX12, ALOX12B, ALS2, ALX1, ALX3, ALX4,
ALYREF, AMBP, AMELX, AMH, ANAPC1, ANAPC10, ANAPC11, ANAPC2, ANAPC4, ANAPC5, ANAPC7, ANG, ANGPT1, ANGPT4, ANGPTL8, ANHX, ANK2, ANK3, ANKAR, ANKLE2, ANKRA2, ANKRD1, ANKRD13C, ANKRD17, ANKRD2,
ANKRD30A, ANKRD33, ANKRD42, ANKRD49, ANKRD54, ANOS1, ANP32A, ANP32B, ANXA2, ANXA3, ANXA4, ANXA7, AP1AR, AP2A1, APAF1, APBA1, APBA2, APBA3, APBB1, APBB2, APBB3, APC, APCS, APEX1, APLF,
APLP1, APLP2, APOA1, APOA2, APOBEC1, APOBEC2, APOBEC3C, APOBEC3F, APOBEC3G, APOBEC3H, APOD, APOE, APOM, APP, APTX, AQP1, AR, ARAF, ARAP1, AREG, ARF1, ARF4, ARFGAP1, ARFGEF1, ARGFX,
ARGLU1, ARHGAP22, ARHGAP35, ARHGEF11, ARHGEF2, ARID1A, ARID1B, ARID2, ARID3A, ARID3B, ARID3C, ARID4A, ARID4B, ARID5A, ARID5B, ARL2BP, ARL6IP5, ARMCX3, ARNT, ARNT2, ARR3, ARRB1, ARRB2, ARRDC3, ARRDC4,
ARX, ASB1, ASB9, ASCC1, ASCC2, ASCC3, ASCL1, ASCL2, ASCL3, ASCL4, ASF1A, ASF1B, ASGR2, ASH1L, ASH2L, ASIC2, ASIP, ASNS, ASPH, ASTL, ASXL1, ASXL2, ASXL3, ASZ1, ATAD1,
ATAD2, ATAD2B, ATF1, ATF2, ATF3, ATF4, ATF5, ATF6, ATF6B, ATF7, ATF7IP, ATF7IP2, ATG10, ATG14, ATG4B, ATG5, ATG7, ATM, ATMIN, ATN1, ATOH1, ATOH7, ATOH8, ATP1B1, ATP1B2,
ATP1B3, ATP1B4, ATP2B4, ATP5IF1, ATP6V0D1, ATP7A, ATP8B1, ATR, ATRAID, ATRX, ATXN1, ATXN1L, ATXN2, ATXN3, ATXN3L, ATXN7, ATXN7L3, AURKA, AURKAIP1, AURKB, AVP, AVPI1, AVPR2, AXIN1, AXIN2,
AZIN1, AZIN2, AZU1, BABAM1, BABAM2, BACE2, BACH1, BACH2, BAD, BAG3, BAG4, BAG5, BAG6, BAHD1, BAK1, BAMBI, BANK1, BANP, BARD1, BARHL1, BARHL2, BARX1, BARX2, BASP1, BATF,
BATF2, BATF3, BAX, BAZ1A, BAZ1B, BAZ2A, BAZ2B, BBS2, BBS4, BBS7, BBX, BCAP31, BCAR3, BCAS3, BCCIP, BCDIN3D, BCL10, BCL11A, BCL11B, BCL2, BCL2L10, BCL2L11, BCL2L12, BCL2L13, BCL3,
BCL6, BCL6B, BCL7A, BCL9, BCL9L, BCLAF1, BCOR, BCORL1, BDKRB1, BDKRB2, BDNF, BDP1, BEND6, BEX1, BEX3, BHLHA15, BHLHA9, BHLHE22, BHLHE23, BHLHE40, BHLHE41, BID, BIRC2, BIRC3, BIRC5,
BIRC6, BIRC7, BIRC8, BLM, BLOC1S2, BLZF1, BMAL1, BMAL2, BMP10, BMP15, BMP2, BMP3, BMP4, BMP5, BMP6, BMP7, BMP8A, BMP8B, BMPER, BMPR1A, BMPR1B, BMPR2, BNC1, BNC2, BOK,
BOLL, BPTF, BRAF, BRCA1, BRCA2, BRCC3, BRD2, BRD3, BRD4, BRD7, BRD8, BRD9, BRDT, BRF1, BRF2, BRIP1, BRMS1, BRMS1L, BRPF1, BRWD1, BRWD3, BST2, BSX, BTAF1, BTF3,
BTG1, BTG2, BTK, BTRC, BUB1, BUB1B, BUB3, BUD23, BUD31, BZW1, C10orf90, C14orf39, C1D, C1QBP, C1QTNF1, C1QTNF2, C2, C2CD3, C3, C4BPA, C4BPB, C5, C5AR1, C6, C7,
C8A, C8B, C8G, C9, CA9, CAB39, CACTIN, CACUL1, CACYBP, CALCA, CALCOCO1, CALR, CAMK1, CAMK1D, CAMK2A, CAMK2D, CAMK2N1, CAMK2N2, CAMK4, CAMKK2, CAMP, CAMTA1, CAMTA2, CAND1, CAND2,
CAPN15, CAPN3, CAPRIN1, CAPRIN2, CARD10, CARD11, CARD14, CARD16, CARD17P, CARD18, CARD8, CARD9, CARF, CARHSP1, CARM1, CARTPT, CASC3, CASK, CASP1, CASP10, CASP14, CASP2, CASP3, CASP7, CASP8,
CASP8AP2, CASP9, CAST, CASZ1, CAT, CAV1, CAV3, CAVIN1, CAVIN3, CAVIN4, CBFA2T2, CBFA2T3, CBFB, CBL, CBLB, CBLC, CBX1, CBX2, CBX3, CBX4, CBX5, CBX6, CBX7, CBX8, CBY1,
CC2D1A, CC2D1B, CCAR1, CCAR2, CCBE1, CCDC22, CCDC59, CCDC62, CCDC85B, CCDC88A, CCDC88C, CCK, CCL19, CCL2, CCL20, CCL21, CCL3, CCL5, CCN1, CCN2, CCN3, CCNA1, CCNA2, CCNB1, CCNB2,
CCNB3, CCNC, CCND1, CCND2, CCND3, CCNE1, CCNE2, CCNG1, CCNH, CCNK, CCNL1, CCNL2, CCNQ, CCNT1, CCNT2, CCNY, CCNYL1, CCR1, CCR2, CCR7, CD109, CD24, CD27, CD276, CD28,
CD300A, CD34, CD36, CD38, CD3D, CD3E, CD4, CD40, CD44, CD46, CD55, CD59, CD63, CD74, CD80, CD81, CD86, CDAN1, CDC14B, CDC16, CDC20, CDC23, CDC25A, CDC25B, CDC25C,
CDC26, CDC27, CDC37, CDC37L1, CDC42, CDC45, CDC5L, CDC6, CDC7, CDC73, CDCA2, CDCA7, CDCA7L, CDH1, CDH13, CDH3, CDK1, CDK11A, CDK11B, CDK12, CDK13, CDK2, CDK2AP1, CDK4, CDK5,
CDK5R1, CDK5R2, CDK5RAP1, CDK5RAP2, CDK5RAP3, CDK6, CDK7, CDK8, CDK9, CDKN1A, CDKN1B, CDKN1C, CDKN2A, CDKN2AIP, CDKN2B, CDKN2C, CDKN2D, CDKN3, CDON, CDT1, CDX1, CDX2, CDX4, CDYL, CEBPA,
CEBPB, CEBPD, CEBPE, CEBPG, CEBPZ, CELA1, CELF1, CELF3, CELF4, CELF6, CELSR2, CEMIP, CENPB, CENPE, CENPF, CENPK, CENPU, CEP290, CEP43, CER1, CERS1, CFB, CFH, CFI, CFLAR,
CFP, CGA, CGGBP1, CHAC1, CHAF1B, CHCHD3, CHD1, CHD2, CHD3, CHD4, CHD5, CHD6, CHD7, CHD8, CHD9, CHEK1, CHEK2, CHI3L1, CHMP1A, CHMP5, CHORDC1, CHP1, CHP2, CHRD, CHRDL1,
CHRM5, CHRNA3, CHTOP, CHUK, CHURC1, CHURC1-FNTB, CIAO1, CIAO3, CIART, CIB1, CIC, CIDEA, CIDEB, CIDEC, CIITA, CIPC, CIRBP, CIRSR, CISH, CITED1, CITED2, CITED4, CKAP2, CKS1B, CKS2,
CLCF1, CLEC3B, CLEC4M, CLIP3, CLK1, CLK2, CLK3, CLK4, CLN3, CLN6, CLN8, CLOCK, CLPX, CLSPN, CLTC, CLU, CMKLR1, CNBP, CNEP1R1, CNKSR3, CNN2, CNOT1, CNOT10, CNOT11, CNOT2,
CNOT3, CNOT6, CNOT6L, CNOT7, CNOT8, CNOT9, CNPPD1, CNPY2, CNTF, CNTN1, CNTN2, COA3, COA8, COG3, COG7, COL1A1, COL28A1, COL2A1, COL4A3, COL6A3, COL7A1, COMMD1, COMMD10, COMMD2, COMMD3,
COMMD4, COMMD5, COMMD6, COMMD7, COMMD8, COMMD9, COP1, COPRS, COPS2, COPS5, COPS8, CPAMD8, CPB2, CPEB1, CPEB2, CPEB3, CPN2, CPSF4, CR1, CRABP2, CRADD, CRB2, CREB1, CREB3, CREB3L1,
CREB3L2, CREB3L3, CREB3L4, CREB5, CREBBP, CREBL2, CREBRF, CREBZF, CREG1, CREM, CRH, CRIM1, CRIP1, CRIPAK, CRIPTO, CRK, CRKL, CRLF1, CRLF3, CRP, CRTAP, CRTC1, CRTC2, CRTC3, CRX,
CRY1, CRY2, CRYAB, CRYM, CSDC2, CSDE1, CSF1, CSF1R, CSF2, CSF3, CSK, CSN3, CSNK1D, CSNK2A1, CSNK2A2, CSNK2A3, CSNK2B, CSPG4, CSRNP1, CSRNP2, CSRNP3, CSRP3, CST1, CST11, CST2,
CST3, CST4, CST5, CST6, CST7, CST8, CST9, CST9L, CSTA, CSTB, CSTL1, CTBP1, CTBP2, CTC1, CTCF, CTCFL, CTDP1, CTDSP1, CTDSP2, CTDSPL, CTF1, CTH, CTIF, CTNNB1, CTNNBIP1,
CTNND1, CTNND2, CTR9, CTSC, CTSH, CUL1, CUL2, CUL3, CUL4A, CUL4B, CUL7, CUX1, CUX2, CWC22, CXCL10, CXCL8, CXCR4, CXXC1, CYCS, CYFIP2, CYLD, CYP1A2, CYP1B1, CYP26B1, CYTL1,
DAB1, DAB2, DAB2IP, DACH1, DACH2, DACT1, DAP, DAPK1, DAPK3, DAXX, DAZ1, DAZAP1, DAZL, DBF4B, DBNDD2, DBNL, DBP, DBX1, DBX2, DCAF1, DCAF6, DCANP1, DCC, DCTN1, DDI2,
DDIT3, DDIT4, DDN, DDR2, DDRGK1, DDX1, DDX11, DDX17, DDX20, DDX25, DDX39B, DDX3X, DDX41, DDX5, DDX54, DEAF1, DEDD, DEDD2, DEK, DELE1, DENND4A, DEPDC1, DEPTOR, DERL1, DFFA,
DGKQ, DHCR24, DHFR, DHX33, DHX34, DHX36, DHX9, DIABLO, DICER1, DIO2, DIP2A, DIRAS1, DIRAS2, DIRAS3, DISC1, DKK1, DKK3, DLC1, DLG1, DLG4, DLGAP5, DLK1, DLL1, DLL4, DLX1,
DLX2, DLX3, DLX4, DLX5, DLX6, DMAP1, DMBX1, DMD, DMRT1, DMRT2, DMRT3, DMRTA1, DMRTA2, DMRTB1, DMRTC2, DMTF1, DMTN, DNA2, DNAAF4, DNAJA1, DNAJA3, DNAJB11, DNAJB5, DNAJB6, DNAJB9,
DNAJC1, DNAJC10, DNAJC17, DNAJC2, DNAJC3, DND1, DNLZ, DNM2, DNMT1, DNMT3A, DNMT3B, DNMT3L, DNTTIP1, DNTTIP2, DOCK7, DOK7, DOT1L, DPEP1, DPF1, DPF2, DPF3, DPM2, DPM3, DPPA2, DPPA3,
DPPA4, DPRX, DPY30, DR1, DRAP1, DRD2, DRD3, DRD4, DRGX, DROSHA, DSCC1, DSG1, DSG4, DTD1, DTD2, DTHD1, DTNBP1, DTX1, DUS2, DUSP1, DUSP10, DUSP14, DUSP16, DUSP18, DUSP19,
DUSP2, DUSP21, DUSP22, DUSP26, DUSP3, DUSP4, DUSP5, DUSP6, DUSP7, DUSP8, DUSP9, DUX1, DUX4L4, DUXA, DVL1, DVL2, DVL3, DXO, DYNAP, DYNLL1, DYRK1A, DYRK1B, DYRK2, E2F1, E2F2,
E2F3, E2F4, E2F5, E2F6, E2F7, E2F8, E4F1, EAF1, EAF2, EAPP, EBF1, EBF2, EBF3, EBF4, EBI3, ECD, ECE1, ECM1, ECSIT, ECT2, EDA, EDA2R, EDEM1, EDF1, EDN1,
EDN3, EDNRA, EDNRB, EDRF1, EED, EEF1A1, EEF1D, EEF2, EEFSEC, EFCAB6, EFEMP1, EFNA1, EFNA5, EGF, EGFR, EGLN1, EGLN2, EGLN3, EGR1, EGR2, EGR3, EGR4, EHD4, EHF, EHMT1,
EHMT2, EID1, EID2, EID2B, EID3, EIF1, EIF1B, EIF2A, EIF2AK1, EIF2AK2, EIF2AK3, EIF2AK4, EIF2B1, EIF2B2, EIF2B3, EIF2B4, EIF2B5, EIF2S1, EIF3A, EIF3B, EIF3C, EIF3CL, EIF3D, EIF3E, EIF3F,
EIF3G, EIF3H, EIF3I, EIF3J, EIF3K, EIF3L, EIF3M, EIF4A2, EIF4A3, EIF4B, EIF4E, EIF4E1B, EIF4E2, EIF4E3, EIF4EBP1, EIF4EBP2, EIF4EBP3, EIF4G1, EIF4G2, EIF4G3, EIF4H, EIF5, EIF5A, EIF5A2, EIF5AL1,
EIF5B, ELANE, ELAVL1, ELAVL2, ELF1, ELF2, ELF3, ELF4, ELF5, ELK1, ELK3, ELK4, ELL, ELL2, ELL3, ELOA, ELOA2, ELOA3BP, ELOA3DP, ELOB, ELOC, ELOF1, ELP1, ELP2, ELP3,
ELP4, ELP5, ELP6, EMP2, EMSY, EMX1, EMX2, EN1, EN2, ENC1, ENG, ENO1, ENPP1, ENPP7, ENTPD5, ENY2, EOMES, EP300, EPAS1, EPB41L5, EPC1, EPC2, EPCAM, EPGN, EPHA1,
EPHA4, EPHA5, EPHA7, EPHX2, EPM2AIP1, EPO, EPRS1, ERBB2, ERBB3, ERBB4, ERC1, ERCC1, ERCC2, ERCC3, ERCC4, ERCC6, EREG, ERF, ERG, ERI1, ERN1, ERN2, ERP29, ERRFI1, ESCO1,
ESCO2, ESF1, ESPL1, ESR1, ESR2, ESRP1, ESRP2, ESRRA, ESRRB, ESRRG, ESX1, ETF1, ETS1, ETS2, ETV1, ETV2, ETV3, ETV3L, ETV4, ETV5, ETV6, ETV7, EVX1, EVX2, EWSR1,
EXOSC10, EXOSC3, EXTL3, EYA1, EYA2, EYA3, EYA4, EZH1, EZH2, EZR, F12, F2, F2R, F2RL1, F3, FABP1, FABP4, FADD, FADS1, FAF1, FAM120B, FAM162A, FAM170A, FANCI, FAP,
FAS, FASLG, FASTK, FBH1, FBLN1, FBP1, FBXL3, FBXL5, FBXO2, FBXO22, FBXO43, FBXO5, FBXO7, FBXW11, FBXW7, FCER1A, FCER2, FCN3, FECH, FEM1A, FEM1B, FER, FERD3L, FETUB, FEV,
FEZF1, FEZF2, FGF1, FGF10, FGF13, FGF16, FGF18, FGF19, FGF2, FGF21, FGF23, FGF4, FGF7, FGF8, FGF9, FGFR1, FGFR2, FGFR3, FGFR4, FGR, FHIT, FHL2, FHL5, FHOD1, FIGLA,
FIGN, FIGNL1, FIS1, FIZ1, FKBP14, FKBP1A, FKBP6, FKBP8, FKTN, FLCN, FLI1, FLII, FLNA, FLOT2, FLT1, FLT3, FLT3LG, FLT4, FMN2, FMR1, FN1, FNDC1, FNIP1, FNIP2, FNTA,
FOS, FOSB, FOSL1, FOSL2, FOXA1, FOXA2, FOXA3, FOXB1, FOXB2, FOXC1, FOXC2, FOXD1, FOXD2, FOXD3, FOXD4, FOXD4L1, FOXD4L3, FOXD4L4, FOXD4L5, FOXD4L6, FOXE1, FOXE3, FOXF1, FOXF2, FOXG1,
FOXH1, FOXI1, FOXI2, FOXI3, FOXJ1, FOXJ2, FOXJ3, FOXK1, FOXK2, FOXL1, FOXL2, FOXM1, FOXN1, FOXN2, FOXN3, FOXN4, FOXO1, FOXO3, FOXO4, FOXP1, FOXP2, FOXP3, FOXP4, FOXQ1, FOXR1,
FOXR2, FOXS1, FPR1, FRS2, FRYL, FSHB, FST, FSTL1, FSTL3, FTO, FUBP1, FUBP3, FURIN, FUS, FXR1, FXR2, FYN, FYRD1, FZD1, FZD10, FZD2, FZD4, FZD5, FZD6, FZD7,
FZD8, FZR1, G6PC1, G6PD, GAB1, GABARAPL2, GABPA, GABPB1, GABPB2, GADD45A, GADD45B, GADD45G, GAL, GALR1, GALR2, GALR3, GAPDH, GAPDHS, GAS1, GAS6, GAS7, GATA1, GATA2, GATA3, GATA4,
GATA5, GATA6, GATAD1, GATAD2A, GATAD2B, GATC, GBA1, GBX1, GBX2, GCFC2, GCG, GCGR, GCK, GCLC, GCM1, GCM2, GCN1, GCNT2, GDF1, GDF10, GDF11, GDF15, GDF2, GDF3, GDF5,
GDF6, GDF7, GDF9, GDNF, GFI1, GFI1B, GFPT1, GFRA2, GGA1, GGA3, GH1, GHR, GHRHR, GHRL, GHSR, GIGYF2, GIPC1, GJA1, GLG1, GLI1, GLI2, GLI3, GLI4, GLIS1, GLIS2,
GLIS3, GLMN, GLMP, GLO1, GLRX2, GMCL1, GMEB1, GMEB2, GMFB, GMFG, GMNN, GNA12, GNAI2, GNAQ, GNAS, GNG3, GNL3, GNRH1, GOLGA7, GON4L, GOSR2, GPBP1, GPBP1L1, GPC3, GPD1,
GPD1L, GPER1, GPI, GPIHBP1, GPLD1, GPRC5B, GPS1, GPS2, GPX1, GRB10, GRB7, GREM1, GREM2, GRHL1, GRHL2, GRHL3, GRIN1, GRIN2A, GRIN2C, GRIP1, GRM1, GRM4, GRM5, GSAP, GSC,
GSC2, GSK3A, GSK3B, GSN, GSTP1, GSX1, GSX2, GTF2A1, GTF2A1L, GTF2A2, GTF2B, GTF2E1, GTF2E2, GTF2F1, GTF2F2, GTF2H1, GTF2H3, GTF2H4, GTF2H5, GTF2I, GTF2IRD1, GTF2IRD2, GTF2IRD2B, GTF3A, GTPBP1,
GTPBP4, GUF1, GZF1, GZMA, H1-5, H1-8, H2AX, H2AZ1, HABP4, HACD3, HACE1, HAND1, HAND2, HAP1, HAS3, HAT1, HAX1, HBE1, HBEGF, HBP1, HBZ, HCFC1, HCFC2, HCK, HCRT,
HDAC1, HDAC10, HDAC11, HDAC2, HDAC3, HDAC4, HDAC5, HDAC6, HDAC7, HDAC8, HDAC9, HDGF, HDGFL1, HEATR1, HELLS, HELT, HELZ2, HEMK1, HENMT1, HERC5, HERPUD1, HES1, HES2, HES3, HES4,
HES5, HES6, HES7, HESX1, HEXB, HEXIM1, HEXIM2, HEY1, HEY2, HEYL, HFE, HGF, HGS, HHATL, HHEX, HIC1, HIC2, HIF1A, HIF1AN, HIF3A, HINFP, HINT1, HIP1, HIPK1, HIPK2,
HIPK3, HIRA, HIVEP1, HIVEP2, HIVEP3, HJV, HLF, HLTF, HLX, HMBOX1, HMG20A, HMG20B, HMGA1, HMGA2, HMGB1, HMGB2, HMGB3, HMGB4, HMGCR, HMGN1, HMGN5, HMGXB4, HMOX1, HMSD, HMX1,
HMX2, HMX3, HNF1A, HNF1B, HNF4A, HNF4G, HNRNPA0, HNRNPA2B1, HNRNPAB, HNRNPC, HNRNPD, HNRNPDL, HNRNPF, HNRNPH1, HNRNPK, HNRNPLL, HNRNPU, HNRNPUL1, HOMEZ, HOPX, HOXA1, HOXA10, HOXA11, HOXA13, HOXA2,
HOXA3, HOXA4, HOXA5, HOXA6, HOXA7, HOXA9, HOXB1, HOXB13, HOXB2, HOXB3, HOXB4, HOXB5, HOXB6, HOXB7, HOXB8, HOXB9, HOXC10, HOXC11, HOXC12, HOXC13, HOXC4, HOXC5, HOXC6, HOXC8, HOXC9,
HOXD1, HOXD10, HOXD11, HOXD12, HOXD13, HOXD3, HOXD4, HOXD8, HOXD9, HP1BP3, HPN, HPS4, HPX, HR, HRAS, HRC, HRG, HSBP1, HSF1, HSF2, HSF4, HSF5, HSP90AB1, HSP90B1, HSPA2,
HSPA5, HSPA8, HSPB1, HSPBP1, HSPD1, HSPE1, HSPH1, HTATIP2, HTATSF1, HTR2A, HTR2B, HTRA2, HUS1, HYAL2, HYOU1, IARS1, IARS2, IBTK, ICAM1, ICE1, ICE2, ICMT, ID1, ID2, ID3,
ID4, IDE, IER3, IFI16, IFI27, IFI30, IFI6, IFITM3, IFNA10, IFNA14, IFNA16, IFNA17, IFNA2, IFNA21, IFNA4, IFNA5, IFNA6, IFNA7, IFNA8, IFNAR2, IFNB1, IFNE, IFNG, IFNK, IFNL1,
IFNW1, IFT46, IFT52, IFT54, IFT57, IFT74, IFT88, IGBP1, IGF1, IGF1R, IGF2, IGF2BP1, IGF2BP2, IGF2BP3, IGFBP1, IGFBP3, IGFBP5, IGHMBP2, IGSF1, IHH, IKBKB, IKBKG, IKZF1, IKZF2, IKZF3,
IKZF4, IKZF5, IL10, IL11, IL12A, IL12B, IL13, IL15, IL16, IL17A, IL17F, IL18, IL1A, IL1B, IL1RN, IL2, IL20, IL21, IL22RA2, IL23A, IL23R, IL24, IL25, IL26, IL27,
IL27RA, IL3, IL31RA, IL33, IL34, IL4, IL5, IL6, IL6R, IL6ST, IL7, IL7R, IL9, ILF2, ILF3, ILK, ILKAP, IMP3, IMPACT, INCA1, ING1, ING2, ING3, ING4, ING5,
INHA, INHBA, INHBB, INHBC, INHBE, INO80, INO80B, INO80C, INO80D, INO80E, INPP5B, INPP5J, INPP5K, INPPL1, INS, INSIG1, INSIG2, INSM1, INSM2, INSR, INTS1, IQGAP1, IQGAP3, IRAK1, IRAK1BP1,
IRAK2, IRAK3, IREB2, IRF1, IRF2, IRF2BP1, IRF2BP2, IRF2BPL, IRF3, IRF4, IRF5, IRF6, IRF7, IRF8, IRF9, IRS1, IRS2, IRX1, IRX2, IRX3, IRX4, IRX5, IRX6, ISG15, ISL1,
ISL2, ISOC2, IST1, ISX, ITCH, ITGA1, ITGA2, ITGA3, ITGA5, ITGA6, ITGA8, ITGAV, ITGB1, ITGB1BP1, ITGB2, ITGB3, ITGB3BP, ITGB8, ITIH1, ITIH2, ITIH3, ITIH4, ITIH5, ITIH6, ITLN1,
ITM2B, IWS1, JADE1, JAG1, JAK2, JAK3, JARID2, JAZF1, JDP2, JMJD1C, JMJD6, JMY, JTB, JUN, JUNB, JUND, JUP, KANK1, KANK2, KAT2A, KAT2B, KAT5, KAT6A, KAT6B, KAT7,
KAT8, KCNE2, KCNIP3, KCNQ1, KCTD1, KCTD13, KDELR3, KDM1A, KDM1B, KDM2A, KDM2B, KDM3A, KDM3B, KDM4A, KDM4B, KDM4C, KDM4D, KDM4E, KDM5A, KDM5B, KDM5C, KDM6A, KDM6B, KDM7A, KDM8,
KDR, KEAP1, KHDRBS1, KHDRBS2, KHDRBS3, KHK, KHSRP, KIDINS220, KIF14, KIF16B, KIRREL1, KIRREL2, KISS1R, KIT, KITLG, KLF1, KLF10, KLF11, KLF12, KLF13, KLF15, KLF16, KLF17, KLF2, KLF3,
KLF4, KLF5, KLF6, KLF7, KLF8, KLF9, KLHDC3, KLHL22, KLHL25, KLHL31, KLKB1, KMT2A, KMT2B, KMT2C, KMT2D, KMT2E, KMT5A, KMT5B, KMT5C, KNDC1, KNG1, KPNA1, KPNA2, KPNA6, KRABD1,
KRABD2, KRABD4, KRABD5, KRAS, KRT17, L3MBTL1, L3MBTL2, L3MBTL3, L3MBTL4, LACRT, LAG3, LAMP1, LAMP2, LAMTOR1, LAMTOR2, LAMTOR5, LANCL2, LARP1, LARP4B, LARP6, LARS1, LARS2, LAT, LATS1, LATS2,
LAX1, LBH, LBP, LBX1, LBX2, LCK, LCN1, LCN2, LCOR, LCORL, LCP2, LDB1, LDB2, LDLRAD3, LDLRAD4, LEF1, LEFTY1, LEFTY2, LEO1, LEP, LEUTX, LGR4, LHX1, LHX2, LHX3,
LHX4, LHX5, LHX6, LHX8, LHX9, LIF, LIG3, LILRB1, LIMD1, LIMK1, LIMS1, LIN28A, LIN28B, LIN54, LIPG, LITAF, LMCD1, LMNA, LMNTD2, LMO1, LMO2, LMO3, LMO4, LMX1A, LMX1B,
LONP1, LOXL2, LOXL3, LPAR1, LPAR2, LPAR3, LPCAT1, LPIN1, LPIN2, LPIN3, LPXN, LRIF1, LRP4, LRP5, LRP6, LRP8, LRPPRC, LRRC32, LRRFIP1, LRRK1, LRRK2, LRRN3, LRRTM1, LRRTM2, LRRTM3,
LSM14A, LSM14B, LTB, LTBP4, LTF, LUM, LXN, LYL1, LYN, LZTR1, LZTS1, MACC1, MACROH2A1, MACROH2A2, MAD1L1, MAD2L1, MAD2L2, MADD, MAEL, MAF, MAF1, MAFA, MAFB, MAFF, MAFG,
MAFK, MAGEA1, MAGEC2, MAGED1, MAGI2, MAGI3, MAGOH, MAK, MALSU1, MALT1, MAML1, MAML2, MAML3, MAMLD1, MAMSTR, MAP2K1, MAP2K2, MAP2K3, MAP2K4, MAP2K5, MAP2K6, MAP2K7, MAP3K1, MAP3K10, MAP3K11,
MAP3K12, MAP3K13, MAP3K14, MAP3K15, MAP3K19, MAP3K2, MAP3K20, MAP3K21, MAP3K3, MAP3K4, MAP3K5, MAP3K6, MAP3K7, MAP3K8, MAP3K9, MAP4K1, MAP4K2, MAP4K5, MAPK1, MAPK10, MAPK11, MAPK12, MAPK13, MAPK14, MAPK15,
MAPK3, MAPK7, MAPK8, MAPK8IP1, MAPK8IP3, MAPK9, MAPKAPK2, MAPKAPK3, MAPKAPK5, MAPRE3, MARCHF8, MARF1, MARK2, MAS1, MAST2, MATR3, MAVS, MAX, MAZ, MBD1, MBD2, MBD3, MBD3L1, MBD3L3, MBD3L4,
MBIP, MBNL1, MBNL2, MBNL3, MBTD1, MBTPS1, MBTPS2, MC1R, MC3R, MCF2L, MCIDAS, MCRS1, MCTS1, MDFI, MDFIC, MDK, MDM2, MDM4, MEAF6, MECOM, MECP2, MED1, MED10, MED11, MED12,
MED12L, MED13, MED13L, MED14, MED15, MED16, MED17, MED18, MED19, MED20, MED21, MED22, MED23, MED24, MED25, MED26, MED27, MED28, MED29, MED30, MED31, MED4, MED6, MED7, MED8,
MED9, MEF2A, MEF2C, MEF2D, MEFV, MEGF8, MEIS1, MEIS2, MEIS3, MELTF, MEN1, MEOX1, MEOX2, MEPCE, MESP1, MESP2, MET, METAP1, METTL14, METTL3, MEX3D, MFAP4, MGA, MGMT, MICAL1,
MICAL2, MID2, MIDEAS, MIER1, MIER2, MIER3, MIF, MIF4GD, MIS18A, MISO1, MITF, MIXL1, MKKS, MKNK1, MKNK2, MKX, MLH1, MLIP, MLLT1, MLLT10, MLLT11, MLLT3, MLLT6, MLST8, MLX,
MLXIP, MLXIPL, MMD, MMD2, MMP14, MMP9, MMS19, MNAT1, MNDA, MNT, MNX1, MOB2, MORC3, MORF4L1, MORF4L2, MOS, MOSPD1, MOV10, MPHOSPH8, MPV17L2, MRE11, MRGBP, MRPL12, MRTFA, MRTFB,
MSC, MSGN1, MSH2, MSH3, MSH6, MSL3, MSN, MSRB2, MST1R, MSTN, MSX1, MSX2, MT3, MTA1, MTA2, MTA3, MTCH1, MTDH, MTERF1, MTERF2, MTERF3, MTERF4, MTF1, MTF2, MTG1,
MTG2, MTHFR, MTIF2, MTMR2, MTOR, MTPN, MTRF1, MTRR, MUC1, MUC20, MUL1, MUSK, MVP, MXD1, MXD3, MXD4, MXI1, MYADM, MYB, MYBBP1A, MYBL1, MYBL2, MYC, MYCBP, MYCBP2,
MYCL, MYCN, MYD88, MYDGF, MYF5, MYF6, MYH6, MYLIP, MYLK2, MYNN, MYO6, MYOCD, MYOD1, MYOG, MYPOP, MYRF, MYSM1, MYT1, MYT1L, MZB1, MZF1, N4BP1, N4BP2L2, NAA15, NAA16,
NAB1, NAB2, NACA, NACC1, NACC2, NAIP, NAMPT, NANOG, NANOS1, NANOS2, NANOS3, NAP1L2, NAPG, NAT14, NAT8, NAT8B, NBAS, NBN, NCBP1, NCBP2, NCK1, NCK2, NCKAP1, NCKAP1L, NCOA1,
NCOA2, NCOA3, NCOA4, NCOA5, NCOA6, NCOA7, NCOR1, NCOR2, NDFIP1, NDFIP2, NDN, NDP, NDUFA13, NDUFS4, NECAB3, NEDD4, NEDD4L, NEDD8, NEIL1, NEK1, NEK10, NEK4, NEK5, NEK6, NELFA,
NELFB, NELFCD, NELFE, NELL1, NEO1, NEURL1, NEUROD1, NEUROD2, NEUROD4, NEUROD6, NEUROG1, NEUROG2, NEUROG3, NF1, NF2, NFAM1, NFAT5, NFATC1, NFATC2, NFATC2IP, NFATC3, NFATC4, NFE2, NFE2L1, NFE2L2,
NFE2L3, NFE4, NFIA, NFIB, NFIC, NFIL3, NFIX, NFKB1, NFKB2, NFKBIA, NFKBIB, NFKBID, NFKBIL1, NFKBIZ, NFRKB, NFX1, NFXL1, NFYA, NFYB, NFYC, NGDN, NGF, NGFR, NHERF1, NHLH1,
NHLH2, NHLRC1, NIBAN1, NIF3L1, NIPBL, NKAP, NKD1, NKD2, NKRF, NKX1-2, NKX2-1, NKX2-2, NKX2-3, NKX2-4, NKX2-5, NKX2-6, NKX2-8, NKX3-1, NKX3-2, NKX6-1, NKX6-2, NKX6-3, NLE1, NLK, NLRC3,
NLRC4, NLRC5, NLRP1, NLRP12, NLRP2, NLRP3, NLRP5, NMI, NOBOX, NOC2L, NOCT, NOD1, NOD2, NODAL, NOG, NOL11, NOL3, NONO, NOS1, NOS1AP, NOS2, NOSTRIN, NOTCH1, NOTCH2, NOTCH3
